# oligosaccharyltransferase complex

Organism: Caenorhabditis elegans
Source: Gene Ontology annotations
Aspect: cellular component
Evidence codes: IBA biological aspect of ancestor; IEA electronic annotation; NAS non-traceable author statement

A protein complex that is found in the endoplasmic reticulum membrane of eukaryotes and transfers lipid-linked oligosaccharide precursor to asparagine residues on nascent proteins. The complex includes at least eight non-identical subunits. Different forms of the complex containing distinct subunits have been detected in mammals.

Genes annotated directly (7):
- dad-1 (Dolichyl-diphosphooligosaccharide--protein glycosyltransferase subunit dad-1): part of, NAS PMID:23691084; IEA; IBA
- tmem-258 (Dolichyl-diphosphooligosaccharide--protein glycosyltransferase subunit TMEM258): part of, IEA
- ZK686.3 (putative dolichyl-diphosphooligosaccharide--protein glycosyltransferase subunit 3): part of, NAS PMID:23691084; IBA
- ostd-1 (Dolichyl-diphosphooligosaccharide--protein glycosyltransferase subunit 2): part of, NAS PMID:23691084; IEA
- ribo-1 (Dolichyl-diphosphooligosaccharide--protein glycosyltransferase subunit 1): part of, NAS PMID:23691084; IBA
- ostb-1 (Dolichyl-diphosphooligosaccharide--protein glycosyltransferase 48 kDa subunit): part of, NAS PMID:23691084; IBA
- stt-3 (Dolichyl-diphosphooligosaccharide--protein glycosyltransferase subunit stt-3): part of, NAS PMID:23691084; IBA; IEA

Identifier: GO:0008250
Synonyms: oligosaccharyl transferase complex; OST complex
Parent terms: is a membrane protein complex; is a endoplasmic reticulum protein-containing complex; is a transferase complex; part of endoplasmic reticulum membrane
